Set: ventral posteromedial nucleus
Species: Mus musculus (genes given as human orthologs)
Database: Harmonizome dataset Allen Brain Atlas Adult Mouse Brain Tissue Gene Expression Profiles
Set type: tissue
Association: gene-tissue associations by differential expression of gene across tissues
Measurement: gene expression by in situ hybridization

High expression (914):
MYO5A, GJC1, ADARB1, MCU, MB21D2, ZNF585A, SLC35E2B, GGT7, TMEM131, ADARB2, NSMF, FRYL, EML3, PCP4, SYNJ2, ABHD12B, LHFPL6, FAM110B, PDP1, SOCS6, PPARD, SRXN1, KDM3B, SNAPC5, TSPAN9,
RHOU, HEXIM1, CAPN10, PTPN4, NDUFA10, IYD, IFT57, DEPDC5, EXTL3, SPTLC2, TMEM139, EHBP1, MTMR7, KCNC2, PPP2R5D, GLRX2, NCBP3, MEGF9, MRPS9, DNAAF19, ZNF804A, SECISBP2L, FHDC1, SIAH1, PRKCD,
CRYBG1, SH3D19, PDZD8, RORA, IRAG1, KHDC4, THEMIS, RAB4A, PRDX5, TSPAN14, ZFAT, PEAK1, RAB37, ENAH, PALS2, ACKR3, CPLX1, PLCB4, TP63, TAFA4, FBXO9, SLC24A2, ERO1B, BOK, NCEH1,
RRP9, FRAS1, GPR12, IFT122, SYT9, SLC25A37, PTPN3, PPP4R4, LEF1, SERGEF, ADAMTS15, RHOB, MRPL3, RTTN, CLMN, ITGB3, ATP2A2, BOD1L1, PPM1H, IRS2, ADGRF5, PALM2AKAP2, ELMO1, GRM1, OGFRL1,
RAP1GDS1, MINDY2, MLEC, VANGL1, ABCA9, PLEKHG1, USP44, MANBA, TTLL7, IL1B, NEK1, ATP11C, GDF11, UBE2W, NT5DC3, TLCD4, CACNB2, ARSA, SETD7, SLC6A13, TEX56P, AFAP1, APBB2, RELL1, DNAI1,
CHRNB2, SCUBE2, LAMP2, SHISAL1, RAMP3, GDPD5, GRK1, TFCP2L1, BMERB1, CEND1, TBC1D25, GABRA4, PLEKHM2, EML1, FZD6, ARL3, ATXN7L3, CLPX, ZSCAN21, ADAMTS19, CACNA1C, LRTM2, TMEM220, RGS16, PCDHA1,
TP53INP2, ATP5F1D, TSPAN33, UNC45A, PTPN7, SASH1, PPP2CB, ELL2, FAM20C, NCOA1, CHEK2, SAMD5, WRAP73, NRL, MSRB1, VWC2, F2R, CATSPERZ, CTHRC1, DHX36, RORB, CDK16, GABRD, COL6A6, KCNQ3,
NSMCE2, TNNT1, ZNF266, PPM1L, GALNT9, ZFAND1, AMOTL1, SLC1A1, HOMER2, ARL14EP, GRK3, HMMR, TIAM1, MGST3, IAH1, C11orf87, PLEC, CLMB, MYO1B, NUDT19, CD47, FEZ2, ORC2, CCDC136, HAGH,
CENPC, FADS6, NCAPD3, NRIP3, CFAP107, CAMK1D, PRSS37, RASSF10, CDYL, MPHOSPH9, PRSS27, HR, UFL1, FANCL, PHACTR4, NOPCHAP1, TDP2, CSE1L, ABCF1, CETN1, CNTN4, CNKSR3, THSD7A, B4GALT5, FAR2,
GLRX, PCDH9, CCM2, MEDAG, VASH2, AKAP10, CNKSR1, IL1RAP, ADGRA1, MECP2, CLEC4M, WFDC9, GABRB2, ZFAND6, RGS8, CADM4, IL23A, LPP, GBE1, OPN3, ESYT2, ACOT13, MS4A2, TAS2R13, ACAD11,
IMPA1, REEP2, CTNNBIP1, NTNG1, TSGA13, GALNT17, GZMA, CHRNA4, MST1, TUBGCP5, UNC5C, TENT4B, LYPLA2, RBM41, INA, MYH13, POU5F2, USP48, SNAP23, PAQR8, COMT, ZMAT4, NGF, TSPAN11, GSS,
FABP1, YEATS2, TPGS1, SLITRK6, CFTR, SHC3, ARL5C, PKD2, LRRTM1, PCCB, PTF1A, NADK2, VCF1, ZSCAN5B, PARP2, AP4B1, RBM48, FSTL4, CDKL5, NUDT4, ZDHHC11, SENP1, RMI1, UGT2B17, FCAMR,
PALLD, DLGAP4, NOL9, MYBPH, FES, TMEM164, NEFH, PEX5L, SPTAN1, TTC19, TRPM2, PPP2R5E, UBE2G1, UGT2A1, BTBD2, POLR1E, TRMT10C, ARID5A, SLCO1B3, ECM1, POR, LRRN2, XYLT2, RAD54L2, FH,
ZBTB38, CPE, RIOK1, SLCO2A1, TBC1D14, ADPGK, SEMA4B, TNFRSF11A, SPOCK1, NARF, YBX3, KCNJ9, SFTPD, GABBR2, MPC2, AGPAT5, UNC119B, WDR5, MGAT5, ZNF235, DGKI, MCF2, SHANK3, RASGEF1B, COQ9,
RASSF3, RCAN2, FUT9, ASPRV1, DRD3, WNT3, COLGALT2, ST6GALNAC1, GOT2, FUNDC2, TSG101, CYP46A1, NHLRC3, LPCAT4, TRIM65, CRYBB3, SKIC8, TMEM258, ATG4A, RAB3C, ADRB1, TMEM167B, OLR1, MPND, PHYH,
AKAP6, TIMMDC1, USP13, RCC2, PABPC5, SLC25A41, TSEN34, CBX8, VIPR2, RNASEH2C, PDHX, POLR1F, DCLK2, GPC1, RFT1, GLMN, RAD23A, PPP4R1, FLT3, BHLHE23, CCDC134, AMD1, TPGS2, PI4K2B, TXK,
FHIP2B, ARF4, OGG1, OSBPL3, WDR44, GPRC6A, CCDC175, TRNP1, GATA5, MIF4GD, PRICKLE1, RNF112, CACNG5, RAB23, CACNB4, WNK2, ASIC2, TMEM163, YBEY, SH2D6, POLR2F, DDX41, HRH3, MLF2, RNF151,
INPP5D, PTPN2, MYLK4, RAP1GAP, PRDX2, FN3K, DIXDC1, RGS7BP, PLEKHD1, MIEF2, KITLG, DPP9, INPP4B, NIN, TXNRD1, GPCPD1, EEF2KMT, TEX38, KCNIP4, PPIF, SLC12A8, EPN3, GPR107, PHTF1, AVPI1,
IGF1R, PLEKHA8, RAPGEF6, CIT, QRFPR, SYTL3, MFAP3L, ZNF385B, FGD3, CRIM1, CDAN1, DFFB, KLHDC9, PLGRKT, SACK1C, FEN1, CPA2, SPATS1, ENTREP1, NLRC3, TASL, DYNC2I1, RGP1, CPSF3, GRK5,
CCK, SDK2, P2RX4, KLHL11, DIO2, ANAPC7, NIPSNAP2, ZKSCAN3, LCN8, MICAL2, AKR1E2, AIFM1, KCNA4, ITGAE, CD8B, APIP, CTNND1, MICU1, MAP3K5, CLDN14, CKAP4, TFEB, BTBD6, GCDH, SOCS2,
TFDP2, ISG20, HYCC2, NUP37, ZDHHC22, PSTPIP1, DUSP12, NDUFS4, DHRS1, NR2F1, CLVS1, SHOX2, CIDEC, PAXX, IL18R1, TMEM102, AGFG1, MMP23B, INO80C, ANKRD34C, C16orf96, TMEM184C, SMAD1, CBX4, AOPEP,
FAM163A, NDUFS3, CLDND2, NPB, MRS2, RASL11A, PDE7B, OR1J1, DCAF11, SEL1L3, ODAM, UNKL, B3GNT7, ARHGEF37, XAF1, SIK3, ASAP2, TSKS, FRMD4A, FLNB, DNAJC15, SLC37A4, SEMA6A, PNPLA3, PRDM15,
KBTBD4, CGAS, TEKT5, CARF, RETREG1, SENP8, GFRA4, SPOCK3, SOX21, SLFN12L, NUDT1, HHATL, SLITRK3, OR10A2, ARHGAP44, MEX3C, ORC4, NECTIN4, RMND5A, NR3C1, FGF17, SEC14L4, MRPL51, NSUN5, UQCRFS1,
TLN2, PEX2, IRAK4, MED17, PYCR2, PTGER3, ATG9A, MRPL49, TXLNA, PRDM6, SLC11A1, BICDL1, GEMIN8, RPF1, ARL14EPL, UTP11, SCN2B, OR1N2, TIMM23, RAPH1, ARHGAP28, EVA1C, DAGLA, NFE2L3, CHST2,
HSPH1, ZGRF1, REV1, BSN, FAM185A, ATF4, SELENOW, PPP1R9B, REPS2, EFNA4, ADAM11, CASP16P, PHACTR2, EPS8L2, INPP5A, STAR, PTAR1, TAGAP, PRKG2, UAP1, L1CAM, RREB1, OSBPL5, SLC36A2, MYH10,
IRX4, OTOP2, TPPP2, SFXN2, BICDL2, EPO, ITGB1BP1, IL9R, GRB14, BCOR, LRRC59, TRIP11, WDR91, DUOX1, FSCN1, DEPDC1B, ABCA13, SNX9, CACNA1G, PCDHB11, TBK1, DNAJC6, OPLAH, TCF7L2, AGER,
CNNM2, UBA3, COX5A, GALK2, ADCY10, SAFB2, NUP85, ANKRD27, SNX25, SLC45A1, TDRD9, NECAB3, ZDHHC14, SPNS3, FAM162B, UROS, HERPUD1, TTC5, SNCAIP, FRMPD1, NTMT1, CCDC33, MRPS16, KRT82, GRIN2B,
RIMS3, SPIRE2, AP1S1, BRINP1, PGK1, DDAH1, HAAO, TM9SF3, KCTD5, ZRANB1, TMC5, NOG, PTPRJ, IL27RA, PMVK, AGTPBP1, CDC6, INPP5J, CERCAM, CDK19, LIG4, RBFOX1, KCNMB3, ANXA6, MCCC2,
ITGA7, LRRC7, MTUS2, RHOBTB3, ATRX, FKBP14, NDUFAF4, STAMBP, GTF2IRD1, EVA1B, MIX23, TRMT10B, SHISA6, CCDC102A, BRSK2, COCH, PPM1B, NME6, ALPI, MAN1A2, NCAPH, PRKCH, COG6, GAST, WRN,
RNF220, RNF182, FOXM1, PHLPP1, ADCY8, NUP214, C1orf159, ACVR2B, RBM46, ARHGAP12, VSX1, YIPF1, CCNG1, CUX2, EIF2B3, LAMA5, LRCH1, MYO6, RHBDL2, SLC10A1, MDH1, MMP15, GBA2, AUTS2, TACC3,
SMARCA2, CD300LD, CTSF, EFNB1, ZCCHC7, BCL2L14, IL15RA, ANAPC1, KCNC1, MRGBP, KIAA0513, FCGBP, SERF2, ALPK1, SLC45A4, NR1D1, RTN4RL1, PHKA2, ENO3, ATP5PD, R3HCC1L, PARP1, ALX4, LZIC, COX7B,
PHETA2, MTERF1, KCNJ2, TEDC2, RAB6B, CENPL, IL17RB, IQCE, SYDE1, PMEL, TOPBP1, PKP2, TEPSIN, NT5C3B, BLTP3B, WDR37, MACROH2A1, KRT18, RWDD3, TMEM41A, SERPINE1, SPIRE1, CHD9, ARHGEF40, RABGEF1,
TRAP1, SULT1C2, CORO1B, TIPARP, TBCK, INPP4A, GRID2IP, REEP1, BRI3BP, KCNJ12, ITGA2, ARCN1, NDUFS6, PEPD, MADD, OXSR1, OR51F2, SERPINA7, GRM4, TCF7L1, SYT7, CLASP2, OR6A2, NVL, COXFA4L2,
FGF16, RAB11FIP5, COL24A1, RIT1, PAX1, TAB3, CHST11, BRAF, ABCC5, LSM11, SCAMP2, MAP3K9, TSPEAR, CMC1, TAF1, ANKLE1, SNX24, C11orf58, GCKR, ATP6AP2, CSTA, CDKN1B, RRAD, RIOK2, DLAT,
ARHGEF2, ZNF665, ZBTB43, AKAP13, ZNF322, TBP, TBC1D22A, SLC66A2, PSMB10, HELQ, PCDHB8, OFD1, KNL1, MRGPRD, DLG3, TRDMT1, SLC22A12, ORAI3, GABBR1, KCNA2, ANGPTL2, ZNF706, SLC26A1, DPP10, KRT5,
ZAP70, PRKCG, STRBP, IFI16, DNAAF3, ZNF473, TRPC3, EXTL2, TTF2, SIRT7, CHCHD3, CLPSL2, RIMOC1, BUD23, STYXL2, C11orf52, OCIAD2, RNF152, CYB5R2, DDX21, ANGPT2, SEZ6L, GPAT2, THOC1, INSYN1,
PRODH2, SACK1G, FSAF1, CDC42EP2, HYCC1, TP73, BRAT1, CCDC70, HDAC5, EDARADD, SLC26A9, MYL6B, ECT2, ERC1

Low expression (670):
AFDN, AADACL4, IQSEC3, NEURL1, FBN1, CADPS2, TRPC5, ZNF711, EPB41L1, ARHGAP33, IL16, TSR3, LAIR1, TMEM217, B3GNT2, SCGB3A1, CROCC, RELN, CDH9, SLC9A3, RPS12, CTDSPL, PTN, ACAT2, SYN3,
ERCC6L, RPS10, WSCD2, EML5, NGEF, FXYD6, TSPYL5, ATP8A1, CYGB, NTN1, RAPGEF4, KLHDC8B, ERP29, PHYHIPL, STXBP5L, CCR8, CFI, PARM1, MMP17, GPR87, CYP2C8, RYR2, ASPHD2, MRGPRX3, LMAN2L,
HCN1, CXorf66, HMGCS2, IL1RAPL2, PGRMC1, CADM1, MLC1, PSD, EPHX1, RGS10, CFLAR, PLK5, CTBP2, GALNT2, CRIPTO, LRRK2, FREM2, LAMA3, LYSMD3, LOC728392, PRR9, PAK6, CNR1, STX19, MAN1A1,
PENK, PNMA8B, FBXO47, GPRIN1, SLC39A6, STOM, GARIN5A, CACNA1E, DGKB, TMEM109, ISLR, STARD7, PELI3, TMEM91, EIF3K, ZNF518A, SSH2, RSPO2, CHST15, LAYN, SPHKAP, GPR26, DRC11, DPM2, CASTOR2,
SLC9A9, ERAP1, SLC30A10, ARHGAP26, SLC24A4, ROBO2, AMER3, GMDS, GATA4, C12orf43, XBP1, MPP4, COL6A1, PGRMC2, PALS1, PRMT2, ACTR3, FASN, TLR1, SERPINI1, SLC35D4, CHMP2A, HM13, SYT10, TSN,
AKR1B1, ADCY2, HPS4, RPS6KA2, DGKD, CACYBP, MRAP2, NSMCE1, GCNT2, ETFB, PLA1A, NEK8, IGFBPL1, PDZRN3, SSBP3, SSBP2, ALDH4A1, PABPC4, PGC, ENSA, C1orf21, VANGL2, MMD2, PSMF1, IGLON5,
GPR85, PID1, ATP6V0A4, DLGAP2, EID2B, GREB1L, CTSK, ZFP82, LYPD1, ANKRD6, TMEM131L, NLGN2, SLC22A25, DLG1, RBBP8, PARP9, ADGRA3, ZNF780A, ADCYAP1R1, CSHL1, HPCA, LACC1, CDC7, EDDM3B, COL9A2,
CRISPLD1, PSMD12, ADAMTS12, C1orf115, ACTN1, C1GALT1, CELF4, RABL3, SMOC1, SRGAP3, CCDC178, INTS8, GSE1, RAB3B, XTBD1, LAMP5, NDST4, ADGRF4, CLN8, SPNS2, NEU2, PFKFB3, SMOC2, SYT17, FXYD1,
GGA2, ZEB2, RADIL, BPIFA3, NDST3, FBXL19, SH2D7, IGSF21, PEG10, CACNG8, GRIK3, CMIP, STAG1, GTF2H2, RHOQ, MESP1, CPNE6, MAP2K1, ANO2, C8orf34, PHC2, BCAS2, SAMSN1, STX1B, DAB1,
PCSK1N, RHBDL3, TMEM219, USP11, RHBDF1, LRRC34, TST, SLC67A2, GCA, B3GALT1, LRRC58, NDNF, RPRM, GORASP1, MAST2, SEMA6C, CNTF, PRSS12, DKK3, MAGEB5, ERBB4, LRPAP1, GTF2A2, SLC9A5, EBF1,
SLC22A17, GMIP, MRPS18C, IDS, DNAJC17, CCDC171, CD164, FOSL1, BAIAP2, SFRP1, MELK, KLHL7, TMEM44, SLC7A14, AMBN, VAV2, GPM6A, FDFT1, TMEM234, TRERF1, SYNPR, DLG2, MBOAT7, OXA1L, NAGK,
PPP1R3B, TLE4, SYNE2, CDKN2C, SORL1, NSDHL, TIMP2, FCHO2, PIK3IP1, ANXA2, PIERCE1, APLP1, PODXL2, CELSR3, MEST, AKAP8L, RAD9B, FASLG, GORASP2, SPEF2, FADS1, ACKR1, CNTNAP4, KCNT1, PRPF38B,
ALCAM, ADAM2, GAD1, WASHC1, DNAH1, MTSS2, DIP2C, ATL2, GABRA5, TAGLN2, CTSS, NCAM2, PRSS22, FBXO10, PEX11B, ELFN1, TMCO4, ZNF780B, GABRA6, CLU, RAB26, KRT84, MSMO1, PCSK5, NUCB1,
HSF2, SCG3, FSCN3, COIL, ZNF474, TRMT112, HUNK, TRIM66, TMEM176B, TLE1, RALGDS, PROK2, PPP1R9A, GLG1, PARN, NRP2, ITFG1, MOB1B, RBMX2, RCAN1, SNX17, PLD3, LZTFL1, SLAIN2, CD96,
USB1, PAX9, SGSM2, GCK, TOR1A, IGFBP6, SYTL2, SNCA, BRPF3, PRKACB, PLCB1, ARHGAP17, TBL1X, SOAT2, GBP6, ZDBF2, UCK1, HYPK, CNRIP1, KHDRBS2, SLIT2, PDIA4, PANX1, ATP2B4, TMCO1,
GMPPA, PPM1D, ALDH2, ARHGAP20, CCN4, CRIPT, MMP16, NHS, AGPAT4, GNAI2, AOX1, LGALS9B, KCNC4, CPLANE1, SPEG, GTSF1L, SCPEP1, UNC5A, KRT32, GLIPR1L2, ADD2, COL6A2, ZMYM3, PPIL1, PAGR1,
MACO1, PDIA6, NUP93, PFKFB4, VAMP4, TMEM50A, RASGEF1A, GOLGA7B, LNPEP, C11orf96, MS4A3, GRXCR1, FLRT3, SLITRK4, TAP2, ACTL6B, ZNF483, GABRG1, FAM135B, COG5, RFX3, SMG5, METTL18, UBR1, EBPL,
CRH, SCN3B, XCR1, UTRN, MAST3, CD200, ABHD11, SLC35E3, SQLE, PDE11A, FADS2, GSTP1, TAAR2, C1QTNF3, STARD3NL, SNTG1, FAM219B, SYCE3, NEK2, HDAC10, MOB3B, ARMC2, FBXO22, FUNDC1, RNPS1,
NPTX1, RGS14, PRLHR, CFAP68, RPS19, PTPRK, MRPS6, IDO1, AP3B1, UBE2C, ACE, KDM5C, ARHGDIG, TRPC4, AP1G2, AARSD1, MINAR2, KIT, SLC39A9, POLE4, WFIKKN2, RPL12, NTRK2, SLC1A4, RABGAP1,
CLIC1, RRM2B, ZC3H12B, BTRC, VPS26B, SGCG, CSK, TMEM37, RCOR2, C2CD4A, C20orf173, NME8, UNG, SH3PXD2A, PTPRU, HS6ST2, RHPN2, HEATR5A, ZMIZ1, IFNK, DOC2A, PAM, INS, PRXL2B, STAT4,
RGMA, DHRS7, STK32A, AMPD1, PDE4B, OCLN, PIEZO2, CRTAC1, SUSD4, RNF41, BARHL2, SALL3, PKD1L2, SLC9A6, NOTCH2, PSME1, NDUFAF2, DRC1, IQCB1, NYNRIN, CCDC106, AURKAIP1, PRKAR2B, CACNB1, NAPA,
PITPNM2, PGD, METTL3, IFT46, PLCB3, AGRP, POP5, RIPPLY3, CCSER1, STMN1, OPHN1, GAD2, SESN3, TMEM45B, C12orf60, BTG1, RBM34, CRBN, LMNB2, LCLAT1, MBOAT1, UTS2B, RPS27A, SF3A1, HAUS4,
AGFG2, SOCS5, PRDM16, GABRB3, ADGRL2, SLURP1, GABRG2, RBP1, SHROOM2, INSL5, ANKFN1, ANTXR1, GADD45A, LSM2, CABP7, PPP1R18, RWDD2A, OLFM2, MAP9, RPA3, SOX5, B4GALT6, BEAN1, GRIK5, ATP13A3,
ACVR2A, RPS2, SLC5A11, REEP6, HOXA6, KMT2A, ZMAT2, TNR, PPP2R2A, PTGR1, ALG1, SIDT1, RAB5B, PKIG, TMED3, LTF, TMEM256, BCL6, TADA2A, TRIQK, LANCL1, FXN, CYP26A1, BAZ1A, RPS17,
SURF4, SAT2, NETO1, ADISSP, C8orf58, MAGED1, SLC6A1, PHYHIP, CCDC154, GREM2, STEAP3, MPP2, CNTN5, SLC25A14, RPS26, ATM, FIBCD1, COX4I2, ANKS4B, EIF4E3, CHD5, PALMD, FOSL2, GLCCI1, SMURF2,
RAB7A, FEM1B, LHX4, MPZL2, JPT1, HAP1, UNC13D, PHF7, C1QTNF9B, LIPF, MKRN2OS, MARCHF4, QRFP, CHERP, RPSA, LGALS3BP, NAGA, SLC7A5, MMP21, TMOD1, MMP8, VIT, DPYD, PELI1, GLYCTK,
OPTC, P3H4, SLC25A24, PLCXD2, ZBTB11, ARNT2, EIF4ENIF1, GSTM1, PCGF1, ATAD2, GUCY1A1, SNX5, WDSUB1, ECEL1, NFYA, COL11A1, TMEM35A, CBLC, SLC26A8, REX1BD
